# PD231206

Organism: Homo sapiens
Source: Probes & Drugs

Targets (6):
- ALDH1A1 (aldehyde dehydrogenase 1 family member A1): biochemical pActivity 5.15
- IMPA1 (inositol monophosphatase 1): biochemical pActivity 7.8
- LMNA (lamin A/C): biochemical pActivity 5.55
- AMPC: biochemical pActivity 4.75
- GAA (alpha glucosidase): biochemical pActivity 4.3
- TGR: biochemical pActivity 4.45
